Disease: Fanconi anemia complementation group F
Species: Homo sapiens
Database: Alliance of Genome Resources disease annotations
Description: A Fanconi anemia that has material basis in homozygous or compound heterozygous mutation in the FANCF gene on chromosome 11p15.
Identifier: DOID:0111088
Synonyms: FANCF; FANCF-RELATED DISORDERS
Parent terms: is a monogenic disease; is a Fanconi anemia
Evidence codes: IAGP association of genotype and phenotype

Associated genes (1):
- FANCF (FA complementation group F): implicated, IAGP
